Gene list: RAB19
Species: Homo sapiens
Database: Harmonizome dataset Pathway Commons Protein-Protein Interactions
Description: RAB19, member RAS oncogene family.  (NCBI Entrez Gene Database, 401409)
Link: http://www.ncbi.nlm.nih.gov/gene/401409
Set type: interacting protein
Association: protein-protein associations from low-throughput or high-throughput protein-protein interaction data
Measurement: association by data aggregation

Genes (467):
ABR, ACAP2, ACOT11, ACTN4, ADAM10, ADRM1, AGK, AHNAK, AIDA, AKT1S1, ANKRD11, ANXA1, ANXA11, ANXA2, ANXA3, ANXA4, ANXA5, ANXA6, ANXA7, ANXA9, AP1G1, AP1M2, AP2A1, AP2B1, AP3D1,
ARAP1, ARCN1, ARF1, ARF4, ARHGAP35, ARHGAP8, ARHGEF10L, ARL1, ARL2, ARL6IP1, ARL8A, ASAH1, ASPSCR1, ATG5, ATG7, ATM, ATP6V0C, ATP6V0D1, ATP6V1A, ATP6V1B2, ATP6V1C1, ATP6V1C2, ATP6V1D, ATP6V1E1, ATP6V1G1,
ATP6V1H, BAZ1A, BAZ1B, BCAP29, BCAP31, BCCIP, BET1, BIN1, BLOC1S5, BLOC1S6, CAB39, CACYBP, CADPS2, CALR, CANX, CASK, CCDC50, CCND1, CDC42, CDC42BPB, CDC5L, CDIPT, CDK1, CDK4, CDK5,
CENPV, CFL1, CHD3, CHD4, CHMP1A, CHMP1B, CHMP2A, CHMP5, CHP1, CISD2, CKAP5, CLTA, CLTC, CNN2, CNPY3, COG3, COG4, COMMD3, COPB1, COPB2, COPE, COPG1, COPZ1, CPNE1, CPNE3,
CSNK1A1, CSNK2A2, CTNNB1, CTNND1, DCTN2, DCTN3, DGKK, DGKQ, DIAPH1, DIDO1, DNM2, DNMBP, DOCK1, DOCK5, DOCK6, DST, DUSP3, DYNC1H1, DYNC1I2, DYNC1LI2, ECSIT, EHD1, EHD4, EIF2B1, EIF2B2,
EIF2B3, EIF2B4, EIF2B5, EIF2D, ELMO3, EPB41L2, EPHA2, EPS8, EPS8L2, EPS8L3, ERGIC1, ERGIC3, ERLIN1, ERLIN2, EXOC1, EXOC2, EXOC3, EXOC4, EXOC5, EXOC6, EXOC7, EXOC8, FGD4, FLNB, FLOT1,
FNBP1L, FRMPD3, GAA, GBF1, GDI2, GIGYF2, GLYR1, GNA11, GNAI1, GNAI2, GNAI3, GNAS, GNB1, GOLIM4, GOLPH3, GOPC, GOSR1, GOSR2, GPRC5A, GRB2, GRIPAP1, GSK3B, HCFC1, HGS, HLA-C,
HOOK1, HSPA1B, HTT, ILKAP, IPCEF1, IQGAP1, IQGAP2, IQGAP3, IST1, JAK1, KIF1A, KIF20B, KIF2A, KIF4A, KIF5B, KIFC1, KLC1, KLC2, KLC4, LAMP1, LGMN, LGR5, LIN7C, LMO7, LRCH4,
LRP10, MAD2L1, MAP2K3, MAP2K4, MAPK1, MAPK14, MAPK3, MAPK7, MAPK8, MAPK8IP3, MAPKAPK3, MAPRE1, MARK2, MCM2, MOSPD2, MTOR, MVP, MYH9, MYO7B, MYOF, NAPG, NCAPG, NIBAN2, NRAS, NRBP1,
NSF, NSMCE3, NUDC, NUP50, OSBP, OSBPL10, PDCD4, PDCD6, PDCD6IP, PDS5A, PDS5B, PGAM5, PHB1, PHB2, PIK3C2B, PIK3R1, PIN1, PITPNA, PITPNB, PKN2, PLA2G4A, PLA2G4B, PLEC, PLEK2, PLEKHA2,
PLEKHA5, PLEKHA7, PLEKHF2, PLEKHG3, PLEKHH1, PLIN3, PLS1, PPM1A, PPP1CA, PPP1CB, PPP1R7, PPP1R9B, PPP2CA, PPP4R3A, PPP5C, PRAF2, PRKAB1, PRKAG1, PRKAR2A, PRKCD, PRKDC, PSEN1, PTK2, PTP4A1, PTPN1,
RAB10, RAB11B, RAB13, RAB14, RAB17, RAB18, RAB1A, RAB21, RAB23, RAB2A, RAB33B, RAB35, RAB3GAP1, RAB43, RAB5A, RAB5B, RAB5C, RAB6A, RAB7A, RAB8A, RAB9A, RABAC1, RABEP1, RABL3, RABL6,
RAC1, RACGAP1, RACK1, RALA, RALB, RAN, RANBP1, RANBP17, RANGAP1, RAP1A, RAP1GDS1, RAP2B, RAPGEF4, RASL11A, RBX1, RHEB, RHOA, RHOT1, RHOT2, RIF1, RIMS1, RINT1, RMND1, RPS6KA5, RRAS2,
RSF1, RSU1, RTN3, SACM1L, SAR1A, SCAMP1, SCAMP2, SCAMP3, SCARB2, SCFD1, SCFD2, SCP2, SDF4, SEC22B, SEC23A, SEC31A, SEC61A1, SEC61B, SEL1L, SEPTIN10, SEPTIN11, SEPTIN14, SEPTIN2, SEPTIN7, SEPTIN8,
SEPTIN9, SFT2D3, SGK3, SHB, SIGMAR1, SKP1, SLC25A33, SLC30A9, SMAD2, SMAD4, SMC1A, SMC2, SMC3, SMC4, SNAP23, SNF8, SNPH, SNX1, SNX12, SNX13, SNX14, SNX2, SNX3, SNX4, SNX5,
SPECC1L, SPTBN1, STAG1, STAM, STAMBPL1, STARD10, STARD5, STAT1, STAT3, STEAP3, STOML2, STX12, STX16, STX17, STX18, STX3, STX4, STX5, STXBP2, STXBP3, SWAP70, SYK, SYNE2, SYNJ2BP, TAGLN2,
TAP1, TAP2, TBC1D4, TEC, TFRC, TJP1, TJP2, TLN1, TLN2, TM9SF1, TMED10, TNFAIP8, TOM1, TP53BP2, TPX2, TRAPPC3, TRAPPC4, TRIM24, TRIM28, TRRAP, TXLNA, TXLNG, UCHL3, UHRF1, ULK3,
UNC93B1, URGCP, USE1, USH1C, USP8, USP9X, VAC14, VAMP3, VAMP7, VAMP8, VAPA, VAPB, VASP, VAV2, VIPAS39, VPS16, VPS18, VPS25, VPS26A, VPS28, VPS29, VPS33A, VPS33B, VPS35, VPS36,
VPS37B, VPS4A, VPS4B, VPS51, VTA1, VTI1A, WASF2, WASHC2A, WASL, XPO4, XPO7, XPOT, ZFPL1, ZFYVE1, ZW10, ZWILCH, ZWINT
